Organism: Rattus norvegicus
Source: Gene Ontology annotations
Aspect: biological process
Evidence codes: IBA biological aspect of ancestor; IDA direct assay; IEA electronic annotation; IMP mutant phenotype; ISO sequence orthology

Genes annotated directly (6):
- Got2 (glutamic-oxaloacetic transaminase 2): involved in, IMP PMID:12686151; IBA; ISO
- Ass1 (argininosuccinate synthase 1): involved in, IEA; ISO
- Ddo (D-aspartate oxidase): involved in, ISO
- Adss2 (adenylosuccinate synthase 2): involved in, IDA PMID:71897
- ENSRNOG00000064101: involved in, IBA
- Got1 (glutamic-oxaloacetic transaminase 1): involved in, IEA; ISO

GO term: L-aspartate catabolic process
The chemical reactions and pathways resulting in the breakdown of L-aspartate.
Identifier: GO:0006533
Synonyms: aspartate breakdown; aspartate catabolism; aspartate degradation
Parent terms: is a aspartate metabolic process; is a amino acid catabolic process; is a dicarboxylic acid catabolic process; is a proteinogenic amino acid catabolic process
